Gene list: nphp4
Organism: Homo sapiens
Source: Harmonizome dataset GeneRIF Biological Term Annotations
Set type: biological term
Association: gene-biological term associations from literature-supported statements describing functions of genes
Measurement: association by literature curation
nephronophthisis 4. This gene encodes a protein involved in renal tubular development and function. This protein interacts with nephrocystin, and belongs to a multifunctional complex that is localized to actin- and microtubule-based structures. Mutations in this gene are associated with nephronophthisis type 4, a renal disease, and with Senior-Loken syndrome type 4, a combination of nephronophthisis and retinitis pigmentosa. Alternative splicing results in multiple transcript variants. [provided by RefSeq, Apr 2014] (NCBI Entrez Gene Database, 261734)

Genes (5):
- NPHP4 (nephrocystin 4)
- RPGRIP1L (RPGRIP1 like)
- NPHP1 (nephrocystin 1)
- CSPP1 (centrosome and spindle pole associated protein 1)
- NPHP3 (nephrocystin 3)
